Organism: Homo sapiens
Source: Enrichr library Rummagene signatures
Set type: gene sets mined from supplementary tables of open-access papers
Resource: https://rummagene.com/

Labelled up (16):
- ADAM8 (ADAM metallopeptidase domain 8)
- ANXA1 (annexin A1)
- AREG (amphiregulin)
- BAG3 (BAG cochaperone 3)
- CD44 (CD44 molecule (IN blood group))
- CLIC4 (CLIC family member 4)
- GGH (gamma-glutamyl hydrolase)
- GSTO1 (glutathione S-transferase omega 1)
- HMGB3 (high mobility group box 3)
- JAG1 (jagged canonical Notch ligand 1)
- LAMC1 (laminin subunit gamma 1)
- LMNA (lamin A/C)
- MMP14 (matrix metallopeptidase 14)
- MMP9 (matrix metallopeptidase 9)
- NUCB2 (nucleobindin 2)
- SDC4 (syndecan 4)

Gene list: PMC8168470-Table 5.Xlsx-Casp-1 GSDMD Up-GSE37532-VAT
Study: PMC8168470, GSE37532
